Organism: Homo sapiens
Source: Enrichr library Jensen DISEASES Curated 2025
Set type: genes associated with a disease
Resource: http://diseases.jensenlab.org/

Genes (9):
- LHX4 (LIM homeobox 4)
- PROKR2 (prokineticin receptor 2)
- POU1F1 (POU class 1 homeobox 1)
- HESX1 (HESX homeobox 1)
- GLI2 (GLI family zinc finger 2)
- PROP1 (PROP paired-like homeobox 1)
- OTX2 (orthodenticle homeobox 2)
- LHX3 (LIM homeobox 3)
- SOX2 (SRY-box transcription factor 2)

Gene list: PANHYPOPITUITARISM
